GO term: structural constituent of synapse-associated extracellular matrix
Species: Macaca mulatta
Database: Gene Ontology annotations
Description: The action of a molecule that contributes to the structural integrity of the extracellular matrix of the perisynaptic space (the extracellular space adjacent to the synapse) and the synaptic cleft.
Identifier: GO:0150043
Synonyms: extra-synaptic extracellular matrix structural constituent; structural constituent of extra-synaptic extracellular matrix; synapse-associated extracellular matrix structural constituent
Parent terms: is a extracellular matrix structural constituent
Aspect: molecular function
Evidence codes: IBA biological aspect of ancestor; IEA electronic annotation

Genes annotated directly (2):
- HAPLN4 (hyaluronan and proteoglycan link protein 4): enables, IEA
- LAMB2 (laminin subunit beta 2): enables, IBA; IEA
